UTP18 (Homo sapiens): relations recorded in MSigDB transcription factor motif sets

UTP18 has its expression controlled by ARNT; ELK1; ESR1; GTF2A1; GTF2A2; HIF1A; MAF; MAZ; MECOM; MYC; MYCN; NR3C1; NRF1; PAX4; PCBP1; POU2F1; POU3F2; SP1; SPZ1; ZBTB14; ZIC1.